# TG(18:1(11Z)/18:1(9Z)/24:1(15Z))

Organism: Homo sapiens
Source: Harmonizome dataset HMDB Metabolites of Enzymes
Set type: metabolite
Association: protein-metabolite associations by manual literature curation
Measurement: association by literature curation

Genes (34):
MGLL, APOE, MOGAT1, MTTP, CETP, PLB1, CPT1A, MOGAT3, CD36, CEL, APOA1, LPL, CES1, MOGAT2, SLC27A1, LIPA, P4HB, DGAT2, CPT1B, CPT2, LIPG, LIPE, PNLIPRP2, APOA4, APOB,
DGAT1, PNLIPRP1, LIPF, PNPLA3, APOA5, PNPLA4, APOC3, PNLIP, LIPC

Link: http://www.hmdb.ca/metabolites/HMDB49287
